# long-chain fatty acid binding (GO:0036041)

Organism: Rattus norvegicus
Source: miEAA, GO Annotations indirect mature

microRNAs (1):
rno-miR-192-5p
